subserous uterine fibroid
Rattus norvegicus, Alliance of Genome Resources disease annotations

An uterine fibroid that is located adjacent to the outside of the uterus.

Identifier: DOID:13560
Synonyms: subserous leiomyoma of uterus
Parent terms: is a uterine fibroid
Evidence codes: IEA electronic annotation

Associated genes (1):
- Tnrc6b (trinucleotide repeat containing adaptor 6B): implicated via orthology, IEA based on TNRC6B (Hsa)
